positive regulation of mesenchymal stem cell differentiation
Gallus gallus, Gene Ontology annotations

Any process that activates or increases the frequency, rate or extent of mesenchymal stem cell differentiation.

Identifier: GO:2000741
Parent terms: is a positive regulation of stem cell differentiation; is a regulation of mesenchymal stem cell differentiation
Regulates: positively regulates mesenchymal stem cell differentiation
Aspect: biological process
Evidence codes: IEA electronic annotation

Genes annotated directly (3):
- SOX5 (SRY-box 5): involved in, IEA
- SOX6 (SRY-box 6): involved in, IEA
- SOX9 (SRY-box 9): involved in, IEA
